Structure: migratory neural crest
Species: Danio rerio
Database: Alliance of Genome Resources curated wild-type expression
Description: Migratory neural crest population that develops from premigratory neural crest. This group of neural crest has undergone ectomesenchymal transition and delamination.
Identifier: ZFA:0007085
Parent terms: is a neural crest
Child terms with annotated genes: migratory neural crest cell (10); migratory cranial neural crest (4); migratory trunk neural crest (1)
Aspect: zebrafish anatomy

Genes expressed here (11):
- twist1a (twist family bHLH transcription factor 1a): (Segmentation:14-19 somites, RNA in situ) PMID:26553192
- pcdh10a (protocadherin 10a): (Pharyngula:Prim-5, RNA in situ) PMID:29604249; (Pharyngula:Prim-25, RNA in situ) PMID:29604249; 1 more
- sema3d (sema domain, immunoglobulin domain (Ig), short basic domain, secreted, (semaphorin) 3D): (Segmentation:14-19 somites, RNA in situ) PMID:9915572
- bmp5 (bone morphogenetic protein 5): (Segmentation:14-19 somites, RNA in situ) PMID:27790787
- dlx2a (distal-less homeobox 2a): (Segmentation:14-19 somites, RNA in situ) PMID:26553192; (Pharyngula:Prim-5, RNA in situ) PMID:23806211
- ednraa (endothelin receptor type Aa): (Pharyngula:Prim-5, RNA in situ) PMID:23806211
- tyr (tyrosinase): (Pharyngula:Prim-5, RNA in situ) PMID:28192799
- edn1 (endothelin 1): (Pharyngula:Prim-5, RNA in situ) PMID:23806211
- crestin (crestin): (Segmentation:14-19 somites, RNA in situ) PMID:29604249; (Pharyngula:Prim-5, RNA in situ) PMID:29604249; 2 more
- sox10 (SRY-box transcription factor 10): (Segmentation:14-19 somites, RNA in situ) PMID:27979767
- csf1ra (colony stimulating factor 1 receptor, a): (Hatching:Long-pec, RNA in situ) PMID:31932352

Further genes annotated to more specific terms (7):
- cdh1 (cadherin 1, type 1, E-cadherin (epithelial))
- chaf1a (chromatin assembly factor 1, subunit A (p150))
- fosaa (Fos proto-oncogene, AP-1 transcription factor subunit a)
- fosab (Fos proto-oncogene, AP-1 transcription factor subunit b)
- foxd3 (forkhead box D3)
- tyrp1a (tyrosinase-related protein 1a)
- zgc:91968 (zgc:91968)
